Organism: Homo sapiens
Source: Harmonizome dataset HMDB Metabolites of Enzymes
Set type: metabolite
Association: protein-metabolite associations by manual literature curation
Measurement: association by literature curation

Genes (108):
- PLCD4 (phospholipase C delta 4)
- PLCG2 (phospholipase C gamma 2)
- DGAT1 (diacylglycerol O-acyltransferase 1)
- AWAT2 (acyl-CoA wax alcohol acyltransferase 2)
- PRKD1 (protein kinase D1)
- DGAT2 (diacylglycerol O-acyltransferase 2)
- PLPP2 (phospholipid phosphatase 2)
- PITPNM1 (phosphatidylinositol transfer protein membrane associated 1)
- LPL (lipoprotein lipase)
- AKAP13 (A-kinase anchoring protein 13)
- AGK (acylglycerol kinase)
- CHPT1 (choline phosphotransferase 1)
- ARHGEF2 (Rho/Rac guanine nucleotide exchange factor 2)
- SGMS1 (sphingomyelin synthase 1)
- CDC42BPA (CDC42 binding protein kinase alpha)
- SLC27A1 (solute carrier family 27 member 1)
- ROCK2 (Rho associated coiled-coil containing protein kinase 2)
- UNC13A (unc-13 homolog A)
- PRKCD (protein kinase C delta)
- PRKCA (protein kinase C alpha)
- PGS1 (phosphatidylglycerophosphate synthase 1)
- AWAT1 (acyl-CoA wax alcohol acyltransferase 1)
- PNLIPRP2 (pancreatic lipase related protein 2 (gene/pseudogene))
- PRKCE (protein kinase C epsilon)
- PRKCI (protein kinase C iota)
- BRAF (B-Raf proto-oncogene, serine/threonine kinase)
- PRKD3 (protein kinase D3)
- RAF1 (Raf-1 proto-oncogene, serine/threonine kinase)
- RASGRP2 (RAS guanyl releasing protein 2)
- SGMS2 (sphingomyelin synthase 2)
- RAPGEF2 (Rap guanine nucleotide exchange factor 2)
- PLPP3 (phospholipid phosphatase 3)
- DAGLB (diacylglycerol lipase beta)
- PNPLA3 (patatin like domain 3, 1-acylglycerol-3-phosphate O-acyltransferase)
- PLCH1 (phospholipase C eta 1)
- PLEKHM3 (pleckstrin homology domain containing M3)
- VAV2 (vav guanine nucleotide exchange factor 2)
- UNC13B (unc-13 homolog B)
- DGKB (diacylglycerol kinase beta)
- VAV3 (vav guanine nucleotide exchange factor 3)
- ARHGAP29 (Rho GTPase activating protein 29)
- PLCB3 (phospholipase C beta 3)
- LIPE (lipase E, hormone sensitive type)
- LIPC (lipase C, hepatic type)
- PCYT1A (phosphate cytidylyltransferase 1A, choline)
- PRKD2 (protein kinase D2)
- CDC42BPG (CDC42 binding protein kinase gamma)
- CEL (carboxyl ester lipase)
- PNLIPRP3 (pancreatic lipase related protein 3)
- PLCH2 (phospholipase C eta 2)
- TRPC7 (transient receptor potential cation channel subfamily C member 7)
- PLCE1 (phospholipase C epsilon 1)
- MOGAT3 (monoacylglycerol O-acyltransferase 3)
- PRKCG (protein kinase C gamma)
- GMIP (GEM interacting protein)
- ROCK1 (Rho associated coiled-coil containing protein kinase 1)
- DEF8 (differentially expressed in FDCP 8 homolog)
- PLCD1 (phospholipase C delta 1)
- PRKCH (protein kinase C eta)
- MYO9B (myosin IXB)
- DGKG (diacylglycerol kinase gamma)
- RASGRP1 (RAS guanyl releasing protein 1)
- DGKK (diacylglycerol kinase kappa)
- PLCB4 (phospholipase C beta 4)
- DGKI (diacylglycerol kinase iota)
- PLCD3 (phospholipase C delta 3)
- RASGRP4 (RAS guanyl releasing protein 4)
- DGKH (diacylglycerol kinase eta)
- DGKE (diacylglycerol kinase epsilon)
- DGAT2L6 (diacylglycerol O-acyltransferase 2 like 6)
- GAL3ST1 (galactose-3-O-sulfotransferase 1)
- KSR2 (kinase suppressor of ras 2)
- CDC42BPB (CDC42 binding protein kinase beta)
- LIPG (lipase G, endothelial type)
- TRPC6 (transient receptor potential cation channel subfamily C member 6)
- CDS1 (CDP-diacylglycerol synthase 1)
- TRPC3 (transient receptor potential cation channel subfamily C member 3)
- ARAF (A-Raf proto-oncogene, serine/threonine kinase)
- PLCZ1 (phospholipase C zeta 1)
- UNC13C (unc-13 homolog C)
- ARHGAP45 (Rho GTPase activating protein 45)
- KSR1 (kinase suppressor of ras 1)
- PNPLA2 (patatin like domain 2, triacylglycerol lipase)
- PRKCQ (protein kinase C theta)
- MOGAT2 (monoacylglycerol O-acyltransferase 2)
- CDS2 (CDP-diacylglycerol synthase 2)
- DAGLA (diacylglycerol lipase alpha)
- MOGAT1 (monoacylglycerol O-acyltransferase 1)
- PLPP1 (phospholipid phosphatase 1)
- CIT (citron rho-interacting serine/threonine kinase)
- DGKD (diacylglycerol kinase delta)
- PNPLA4 (patatin like domain 4, phospholipase and triacylglycerol lipase)
- PLEKHM1 (pleckstrin homology and RUN domain containing M1)
- STAC3 (SH3 and cysteine rich domain 3)
- DGKQ (diacylglycerol kinase theta)
- PRKCB (protein kinase C beta)
- TNS2 (tensin 2)
- CDIPT (CDP-diacylglycerol--inositol 3-phosphatidyltransferase)
- DGKA (diacylglycerol kinase alpha)
- ARHGEF28 (Rho guanine nucleotide exchange factor 28)
- PLCB1 (phospholipase C beta 1)
- PLCB2 (phospholipase C beta 2)
- RASSF1 (Ras association domain family member 1)
- PNLIP (pancreatic lipase)
- PNLIPRP1 (pancreatic lipase related protein 1)
- PRKCZ (protein kinase C zeta)
- PLCG1 (phospholipase C gamma 1)
- LIPF (lipase F, gastric type)

Gene set: DG(22:0/0:0/22:5n3)
Link: http://www.hmdb.ca/metabolites/HMDB56109
